# SGTA

Organism: Homo sapiens
Source: miEAA, NPInter mature

microRNAs (10):
hsa-miR-221-3p, hsa-miR-30d-3p, hsa-miR-320b, hsa-miR-320c, hsa-miR-320d, hsa-miR-330-3p, hsa-miR-382-5p, hsa-miR-4429, hsa-miR-532-3p, hsa-miR-7-2-3p
